Set: CYP1A1
Species: Homo sapiens
Database: Enrichr library BioPlex 2017
Set type: proteins that physically interact with the named protein or belong to its complex
Resource: http://bioplex.hms.harvard.edu/

Genes (47):
USO1, PIN1, RBM12, GTF2I, PYGB, ZMPSTE24, PTPN11, RPRD1A, NUP35, HPCAL1, EIF4G2, PSME1, ADD3, SYAP1, RECQL, TPP2, SF3A1, NAA15, EIF2AK2, TCEA1, EMG1, TBCE, SNX3, AFDN, HPCAL4,
NUCB1, PSMF1, HDLBP, OTUB1, OSBPL9, VRK1, SNX2, EIF2A, CSTF3, EIF3J, BRD4, PKM, DIS3, CTNNBL1, PPP1R8, LETM1, MCTS1, CAB39, ACTBL2, SBDS, ETF1, NAA50
